Organism: Homo sapiens
Source: GenCC gene-disease validity submissions

Genes (2):
- SLC22A12 (solute carrier family 22 member 12): supportive (autosomal recessive, Orphanet) PMID:21148271 PMID:23386035
- SLC2A9 (solute carrier family 2 member 9): supportive (autosomal recessive, Orphanet) PMID:19926891 PMID:21810765

Disease: hereditary renal hypouricemia
Identifier: MONDO:0009071
